# ESR1 (estrogen receptor 1)

Organism: Homo sapiens
Source: ChEA3 tissue library, hematopoietic
Content: genes co-expressed with the factor in samples of this tissue

Co-expressed genes (300):
RP11-1396O13.1, RP4-620F22.3, RPL10P14, CHD8, ERICH4, ZNF547, GPAA1P1, MTCO2P33, CCDC66, DEFB124, TMPRSS11A, TOMM70, SLC38A4, MBD1, RP11-705C15.2, MYO5BP2, MFSD8, TASOR, SIRAL1, ZNG1E, DNAAF11, KLRB1, ATF7, RP11-98H4.4, STPG2,
TLR1, ADD3, ZNF677, ZNF8-ERVK3-1, RP11-58K22.2, SPRED2, GPAA1P2, FPGT-TNNI3K, MTMR7, MTATP6P27, CTD-2192J16.24, AKR7L, WDR4, SCAPER, TFAP2E, MRPS21P3, RP11-361A21.3, RP11-472B18.1, C12orf56, MIR1199, S100G, BEND4, RP1-37M3.8, H2AZ2, TPTEP1,
AC008746.5, RPS27P5, TRIM80P, SLC19A2, AC109815.2, RP11-654E17.2, HIGD1AP16, RP11-562I5.2, RBAK-RBAKDN, PABIR2, CDKL1, MOV10, SRSF4, MYEF2, RP11-119H12.3, MEIG1, MYCT1, PCMTD1P7, RBAK, SLC5A3, EEF1A1P32, RP5-1170D6.1, KLHL28, SLC25A43, IFNAR2,
KMT5AP1, ELOA2, RHEBP3, RP11-161N3.3, TACR3, ENPP7P5, RP11-382N13.4, BIVM-ERCC5, ARMH2, CCDC121, RP11-116K4.1, KIAA1549L, UTP14C, MARVELD1, MYO5BP1, SPAG8, C1DP2, VTN, TRIP4, TRIM4, CFAP20DC, TMEM144, MAP3K2, TESMIN, RPL37P4,
TSGA10IP, NBPF6, STAG2, ATG5, ZNF91, UBASH3B, RP5-837I24.5, SSPN, RP4-657M3.2, SNRPFP3, AC092170.1, LANCL1, AF146191.8, CCZ1B, OFD1P2Y, TEKT2, AMIGO1, CXorf66, SMC3, RP11-56B16.1, TMX2-CTNND1, CHRNA9, VPS28, DYNC1LI2, GPR155,
HDX, RP11-113C12.4, UBE2Q2P10, NIPSNAP1, LATS1, ABI2, MDGA2, SMARCA2, DRC9, NME9, PIAS1, MFN1, TYW5, RP11-97F8.1, PHKG1, RPL10P3, SLC41A2, FANCI, HLF, LL22NC03-80A10.11, METTL23, GFPT1, RP11-219A15.1, ELP1, TRIM60P11Y,
RIMKLBP2, RP3-437C15.1, C5, PRAMEF1, TRIM45, RP11-449H3.2, RP11-70F11.2, RPS21P4, CDC42BPA, ITPRID2, CYP4A11, TRIM3, RPP30, CYP2T1P, SLC9A9, CC2D1B, UBE2D1, TPO, MESTP4, RADX, C8orf82, ORC5, CCDC25, RP11-25P11.2, SYNJ2BP,
TRAF3IP3, IBTK, TLCD4-RWDD3, PGRMC2, PPP3CC, THEM4, RP11-157E21.2, RP5-866L20.2, H3P12, SETD3, DCAF8L2, RP13-726E6.2, MRPL27, PGBP, SDHAP3, SERPINB6, TMEM181, LSM14A, ZP3, ADAM5, RPL23AP69, GATB, RP11-146N23.1, RP11-428L21.2, ADAMTS8,
AC004967.7, CLRN1, CCDC28A-AS1, RP11-573G6.2, NUDT19, TTLL5, C1GALT1, ZNF469, ARL17B, RP11-430C1.2, MCOLN3, ZKSCAN1, RP11-558F24.2, ELK3, PRXL2A, TCAF2P1, KRT24, APOBEC2, RP11-272L13.2, RP11-2J18.1, SLC60A2, SATB1, BMS1P2, SPAAR, CTD-3214H19.12,
SLC9B1, TAS2R18P, ZDHHC2, CTC-493P15.2, KCMF1, RP11-379B18.1, AC104634.3, SMO, CFAP65, ENPP7P3, RP11-1021N1.1, KCNC4, CDK4P1, KCND1, PGBDF, SMPD4P1, TDGP1, LRBA, AC009487.6, STAU2, MSX2P1, RP11-240B13.2, ZNF749, RPL32P9, WIF1,
SYK, RP11-62H7.2, PLAGL1, ZC3H3, FSCB, SETD9, HCG4B, SPATS2, TYSND1, PSMC5, TCTN1, C17orf75, ADCK5, TIA1, SNRNP200, HSPE1P8, TMEM14EP, IVD, TMEFF2, RTP1, CRYZ, PSMB2, CH507-236L23.2, CH507-338C24.2, SMARCE1P2,
HSPE1P6, PRR3, RP11-296P7.4, RAD52, CAMKK2, FREM1, SIRT3, ALOX15B, ATP5F1AP1, TULP4, DROSHA, ACOT1, NGLY1, CHRNA2, SLCO3A1, ACKR3, TMEM41B, CSDC2, EYS, DDX19A, GABPB2, LSP1P1, CTBP2P6, ZNF529, MTRFR
